Organism: Candida albicans SC5314
Source: Gene Ontology annotations
Aspect: biological process
Evidence codes: IDA direct assay

Genes annotated directly (1):
- ALK8 (Alk8p): acts upstream of or within, IDA PMID:17400174

GO term: fatty acid omega-oxidation
A fatty acid oxidation process in which the methyl group at the end of the fatty acid molecule (the omega carbon) is first oxidized to a hydroxyl group, then to an oxo group, and finally to a carboxyl group. The long chain dicarboxylates derived from omega-oxidation then enter the beta-oxidation pathway for further degradation.
Identifier: GO:0010430
Parent terms: is a fatty acid oxidation
